Organism: Homo sapiens
Source: Harmonizome dataset GO Biological Process Annotations 2015
Set type: biological process

Genes (36):
ADRA1B, ARG1, ASS1, CAD, CDK1, CNR2, CPS1, DBH, DCC, DPYSL2, DRD1, DRD2, DRD3, DRD4, DRD5, EGR1, GNAL, GRIN1, GRIN2A, HNMT, HPRT1, ICAM1, ITGA2, MAPK9, NR4A2,
OXT, OXTR, PDE1B, PPP1R1B, PPP3CA, SLC18A2, SOD1, SPHK1, TH, TRDMT1, UROS

Gene set: response to amine
Any process that results in a change in state or activity of a cell or an organism (in terms of movement, secretion, enzyme production, gene expression, etc.) as a result of an amine stimulus. An amine is a compound formally derived from ammonia by replacing one, two or three hydrogen atoms by hydrocarbyl groups. (Gene Ontology, GO_0014075)
Link: http://amigo.geneontology.org/amigo/term/GO:0014075
